# deoxyribonuclease I activity

Organism: Drosophila melanogaster
Source: Gene Ontology annotations
Aspect: molecular function
Evidence codes: IBA biological aspect of ancestor

Catalysis of the endonucleolytic cleavage of DNA to 5'-phosphodinucleotide and 5'-phosphooligonucleotide end products.

Genes annotated directly (2):
- Dcr-2 (Dicer-2): enables, IBA
- Dcr-1 (Dicer-1): enables, IBA

Identifier: GO:0004530
Parent terms: is a DNA endonuclease activity, producing 5'-phosphomonoesters
